Organism: Macaca mulatta
Source: Gene Ontology annotations
Aspect: molecular function
Evidence codes: IEA electronic annotation

Genes annotated directly (1):
- FAHD1: enables, IEA

GO term: acylpyruvate hydrolase activity
Catalysis of the reaction: a 3-acylpyruvate + H2O = a carboxylate + pyruvate.
Identifier: GO:0047621
Parent terms: is a hydrolase activity, acting on carbon-carbon bonds, in ketonic substances
